Organism: Homo sapiens
Source: DSigDB
Evidence: PubChem bioassay activity

Targets (2):
- NR1H4 (nuclear receptor subfamily 1 group H member 4)
- NR3C1 (nuclear receptor subfamily 3 group C member 1): Potency 34.6654 uM

Compound: Tolcapone
